GO term: negative regulation of T-helper 17 cell lineage commitment
Species: Macaca mulatta
Database: Gene Ontology annotations
Description: Any process that stops, prevents or reduces the frequency, rate or extent of T-helper 17 cell lineage commitment.
Identifier: GO:2000329
Synonyms: negative regulation of T-helper 17 cell fate commitment; negative regulation of Th17 cell lineage commitment; negative regulation of Th17 fate commitment
Parent terms: is a negative regulation of cell fate commitment; is a negative regulation of T-helper 17 cell differentiation; is a regulation of T-helper 17 cell lineage commitment
Regulates: negatively regulates T-helper 17 cell lineage commitment
Aspect: biological process
Evidence codes: IEA electronic annotation

Genes annotated directly: involved in, IEA (4):
CD69, LOXL3, STAT5A, TBX21
